# Nadroparin

Organism: Homo sapiens
Source: DSigDB
Evidence: text mining of abstracts

Genes named with it (3):
- F3 (coagulation factor III, tissue factor): PMID 23013946, 21945772, 20505748, 24084058, 21477846, 24384784
- F9 (coagulation factor IX): PMID 24984985, 21071966, 21150227, 22365560, 22724357, 20505748
- TFF3 (trefoil factor 3): PMID 24984985, 22327829, 22365560, 20682597, 21162606
